Relations of Homo sapiens CIBAR2 in MSigDB transcription factor motif sets, through Pathway Commons

CIBAR2 has its expression controlled by MIF; REPIN1; RFX1.